Disease: pulmonary valve insufficiency
Species: Rattus norvegicus
Database: Rat Genome Database disease ontology annotations
Description: A pulmonary valve disease that occurs when the pulmonary valve is not strong enough to prevent backflow into the right ventricle. If it is secondary to pulmonary hypertension it is referred to as a Graham Steell murmur.
Identifier: DOID:14265
Synonyms: pulmonary incompetence; pulmonary incompetence, non-rheumatic; pulmonary insufficiency following trauma and surgery; pulmonary regurg.; pulmonary regurgitation; pulmonary valve incompetence
Parent terms: is a pulmonary valve disease
Evidence codes: ISO sequence orthology

Genes annotated directly (3):
- Fbn1 (fibrillin 1): ISO from ClinVar PMID:25741868
- Gck (glucokinase): ISO from ClinVar PMID:12050210
- Foxf1 (forkhead box F1): ISO from ClinVar PMID:25741868
